# Orofaciodigital syndrome 1

Organism: Homo sapiens
Source: Enrichr library Rare Diseases GeneRIF ARCHS4 Predictions
Set type: genes associated with a disease
Resource: https://www.ncbi.nlm.nih.gov/gene/about-generif

Genes (200):
AC008072.1, AC156455.2, ACOT11, ADAMTSL3, ADGB, AGBL2, AGO3, AL023806.1, ALG11, AP002962.1, AP4S1, ASB3, ASPA, ASTN2, ATP9B, BCAS4, C15orf40, C2orf81, C2orf92, C4orf36, CA5A, CATSPER2, CC2D2A, CCDC122, CCDC125,
CCDC146, CCDC150, CCDC169, CCDC30, CCDC40, CDHR4, CDKL5, CEP126, CFAP206, CFAP221, CFAP263, CFAP54, CFAP65, CFAP69, CFAP70, CFAP74, CFAP92, CFAP97D1, CHST6, CLN5, CSPG4P12, CYB5R5, CYSLTR1, DCDC1, DLEU1,
DMAC2L, DNAAF1, DNAH10, DNAH2, DNAH3, DNAH6, DNAH7, DNAH9, DNAL1, DRC3, DRC8, DYNAP, ECT2L, EFCAB12, EFCAB6, EFHC1, EPB41L4A, EPPIN, ERVW-1, EYS, FAM221A, FAM227A, FAM228B, FAM241A, FAM47E,
FBXO15, FBXO48, FHAD1, FOXL2NB, FRK, FSIP2, FTO, FYB2, GABPB2, GOLGA2P5, GRAMD4P3, GSTO2, HCAR1, HELB, HNRNPA1P54, HTN1, HYDIN, HYKK, IFT22, IFT38, INO80C, INTU, KCNE4, KCNV1, KIAA1328,
KIAA2012, KIR3DX1, LDHAL6CP, LHFPL5, LINC02898, LRRC74B, LRTOMT, MBD5, MCF2L2, MIPOL1, MORN3, MPV17L, MTRFR, MYCBPAP, NEDD4, NOPCHAP1, NPFFR1, NWD1, NXNL2, ODF2L, OLA1P3, OPRD1, OR7D2, ORC4, PAAF1,
PACRGL, PCDHA4, PCDHGA8, PDE6A, PGM5P2, PKD1L2, POTEC, POU5F2, PPP5D1P, REXO1L1P, RP11-153M7.3, RP11-286N22.8, RP11-307A17.2, RP11-455G16.1, RP5-1000K24.2, RPAP2, RPS6KA5, RSPH10B, SAG, SAXO2, SFT2D2, SHISA9, SLC25A16, SLC35E3, SLFN12L,
SPATA17, SPATA6L, SPEF2, SRD5A1, STK33, STMND1, STPG1, TCAF2, TCEANC2, TCF23, TCTN1, TEX9, TIGD1, TMEM182, TMEM212, TMEM213, TMEM232, TMEM67, TOGARAM2, TRIM73, TSLIG3C, TSPAN19, USP8, WDPCP, WDR93,
WHAMMP3, WTIP, XPNPEP3, XRCC2, YWHAQP5, ZBTB8A, ZBTB8B, ZC3H11D, ZDHHC15, ZNF26, ZNF37A, ZNF37BP, ZNF382, ZNF431, ZNF445, ZNF471, ZNF527, ZNF556, ZNF621, ZNF670-ZNF695, ZNF674, ZNF713, ZNF793, ZNF891, ZSCAN30
